Relations of Homo sapiens UMOD in curated interaction databases, through Pathway Commons

UMOD interacts with BGLT3 (BioGRID) [PMID 32347575]; FCN1 (IntAct) [PMID 32045104]; FCN3 (IntAct) [PMID 32045104]; LGALS1 (IntAct) [PMID 32045104]; LGALS2 (IntAct) [PMID 32045104]; LGALS3 (IntAct) [PMID 32045104]; LTA (BioGRID/HPRD) [PMID 8323280]; MLEC (IntAct) [PMID 32045104]; MMP8 (HPRD) [PMID 8397318]; RSC1A1 (BioGRID) [PMID 27555600].